Transcription factor: CHCHD3 (coiled-coil-helix-coiled-coil-helix domain containing 3)
Species: Homo sapiens
Database: ChEA3 tissue library, innate immunity
Content: genes co-expressed with the factor in samples of this tissue

Co-expressed genes (300):
MRPL13, PSMA1, PSMC2, CCT8, EIF3I, ATP5PB, MMADHC, COPS3, ILF2, NUDT15, CAPZA1, ATP5F1B, UMPS, CCT5, SLC25A5, MRPL16, IDE, CHCHD4, GHITM, LYPLA1, NUP37, USP39, TUBG1, HDAC1, PRDX3,
SNRPC, TFB1M, ECHDC1, PPIA, TMEM69, KNSTRN, GPN3, ATP5MC3, DAP3, CNOT9, GTF3A, TOMM22, MLH1, C1QBP, MRPL39, HAX1, MAGOHB, XRN2, ACTL6A, ATIC, RAN, OSTC, SLC25A3, PTDSS1, RP11-423H2.1,
ADSL, H2AZ1, BRIX1, SEC23B, HAT1, BORA, RBBP7, EIF2B3, GCSHP5, MYCBP, CCT3, ETFA, TOMM5, NAA20, PRELID3B, UCHL3, PPIL1, FARSB, FASTKD1, TPM3, MRRF, TMED2, CHD1L, PSMB2, SSBP1,
SNRNP40, HDDC2, DCAF13, ARL1, MDH2, ATPSCKMT, UTP4, KARS1, NDUFA12, TYW3, ORC1, RP11-345J4.5, CCT6A, SDHB, MTHFD1, HAUS1, COPS5, COPS4, KICS2, MRPS7, SEC13, CCT4, ANAPC10, TFB2M, RFC5,
CDC123, COPB1, GRPEL1, DSCC1, NUTF2, ALG5, MRPS22, PSMG1, AMMECR1, CS, PHF5A, PRIM1, STOML2, NSF, DERA, TCP1, EIF2S1, ASF1A, CCNC, CCNE2, SKIC8, LSM12, TIMM23, NELFCD, RP11-651P23.4,
ZCCHC4, MCM3, GATB, ATG4A, PGM2, ZWINT, TMCO1, EED, CHCHD2, CCNA2, RPF1, PHB1, MRPS35, ABRACL, GMNN, ACP1, XRCC6, VDAC3, COG2, METTL18, PRPF4, VDAC2, ATP5F1C, POLR2K, RBL1,
SLC10A7, IARS1, BZW2, MAD2L1, HACL1, MARS1, MTCH2, YWHAB, NOP58, RPN1, C5orf34, PSMC6, UBE2T, TMEM209, BUB3, CCDC18, RFC3, STIL, ALG8, COMMD8, UCHL5, PPHLN1, PSMA4, NCAPD3, BLM,
SUV39H2, PSMD1, METTL13, AK2, FEN1, HNRNPF, DTL, MYL12A, EEF1E1, QTRT2, CENPW, NDUFV2, CPSF3, EIF3D, PSMB1, ATP5MC1, UBE2C, CKS2, ACAT2, POLE2, FANCB, TRAIP, ARPC2, PRMT3, MRPL49,
REXO2, PSMA3, MYL12B, CDCA5, PRIM2, EBP, SNRPG, CDCA3, BTK, CEP85, TTK, ING3, IQCB1, GART, ZGRF1, PSMA5, FH, UQCRH, VRK1, CENPU, DKC1, SUPT4H1, PA2G4, EIF4H, NUP88,
CDC6, SRSF7, SNRPB, ASTE1, AIMP2, ZBTB9, DECR1, COQ3, POLD2, UTP6, DARS2, NME1, SRP14, SLF1, AHSA1, PDCD10, PIP4K2A, CDCA8, PARPBP, POLR2C, EIF2S3, HENMT1, MTRR, SKA3, MNAT1,
ACAT1, IFT25, RPL7, MCM6, RAD51AP1, WASHC3, ZNF410, CHP1, DCPS, RNF6, HSPA8, CCT7, MRPS10, E2F8, MRPS27, LYAR, COX5A, MCM10, EIF2B1, CENPN, AURKA, DHX15, MRPS18C, EIF4A3, RFWD3,
CIAO2A, MRPL15, SLC1A5, ATP23, ESCO2, GYG1, FSAF1, PSMB5, FASTKD2, LRRC59, UQCRC1, LRR1, RUMY2, MRPL58, CDKN3, CKAP2L, XRCC4, YARS2, SELENOF, CHAC2, TGDS, MRPS18B, OIP5, DDOST, CTD-2116N17.1
